# BL1740 (CDK7)

Organism: Homo sapiens
Source: Harmonizome dataset NURSA Protein Complexes
Set type: protein complex
Association: protein-protein complex associations by identification of protein in complex recovered using IP-MS
Measurement: protein complex by immuno-precipitation followed by mass spectrometry

Genes (224):
ACTB, ACTC1, ACTL6A, ACTR3, ACTR5, AHNAK2, ANAPC1, ANAPC5, ANAPC7, ANLN, ANXA2, API5, ARHGEF2, BHLHE40, BLM, C4B, CCAR2, CCNT1, CCT2, CCT7, CD2BP2, CDC16, CDC23, CDC27, CDCA5,
CDK9, CEP44, CHD8, CHERP, CLASP1, CLASP2, CNOT1, CNOT11, COIL, COPZ1, CSE1L, DCAF1, DCD, DDB1, DDIT4, DDX17, DDX23, DDX31, DDX39A, DDX3Y, DDX46, DDX5, DDX50, DDX52, DIDO1,
DKC1, DNM2, DSP, ECT2, EEF1A1, EEF1A2, EEF1G, EFTUD2, EIF4A1, EIF4A2, EIF4A3, EIF4G1, ELF1, ELOA, EXOSC10, EXOSC2, EXOSC4, FXR1, GAPDH, GATAD2A, GATAD2B, GCN1, GTF2I, GTF3C1, GTF3C2,
GTF3C3, GTF3C4, GTSE1, HAPLN4, HCFC1, HDAC1, HDLBP, HELLS, HLTF, HNRNPK, HNRNPLL, HNRNPM, HNRNPU, HSP90AA1, HSP90AB1, HSPA1A, HSPA1B, HSPA1L, HSPA2, HSPA5, HSPA6, HSPA8, HSPB1, INTS1, IQGAP1,
IRF2BP2, KDM1A, KHDRBS1, KIF11, KIF14, KIF21A, KIF21B, KIF22, KIF23, KIF2C, KIFC1, LAS1L, LMNA, MAD1L1, MADD, MAGED2, MATR3, MDC1, MKI67, MSH2, MSH6, MTA2, MYH9, MYL12A, NDUFAF5,
NFATC2IP, NOLC1, NONO, NOP56, NOP58, NPM1, NUCLEOLIN, NUMA1, OIT3, PACSIN1, PAICS, PARP1, PC, PCBP1, PCBP2, PCMT1, PCYT1A, PCYT1B, PDYN, PIAS2, PLOD3, POLDIP3, POLR1A, POLR1B, POLR1C,
POLR1E, POLR1G, PPP1CB, PRPF19, PRPF40A, PRPF6, PRPF8, PTBP1, PUF60, RACGAP1, RAD21, RARS1, RAVER1, RBBP4, RBBP7, RBM15, RBM25, RBM28, RBM39, RFC1, RFC2, RFC3, RFC4, RFC5, RIF1,
RPA1, RPLP0, RPRD2, RPS27A, RPS3, RUVBL1, RUVBL2, RXRB, SEPTIN9, SF3B2, SH3GLB1, SH3GLB2, SLC24A1, SLTM, SMARCA4, SMARCC2, SNRNP200, SNX29, SPEN, STAT5A, SYMPK, TAF6, TARDBP, TARS1, TCOF1,
TJAP1, TOP1, TOP2A, TOP2B, TPX2, TRIM28, TRIP13, TTN, TUBA1B, TUBA1C, TUBA3E, TUBB, TUBB2A, TUBB3, TUBB4B, TUBB6, U2AF1, U2SURP, UBQLN1, WIZ, WRNIP1, XPO1, XRCC6, ZNF408
